Disease: FG Syndrome 2
Species: Rattus norvegicus
Database: Rat Genome Database disease ontology annotations
Description: The phenotypic spectrum and severity of this disease is wide, but the cardinal features include congenital hypotonia, delayed speech development, relative macrocephaly, dysmorphic facies, and anal anomalies or severe constipation.
Identifier: DOID:9002387
Synonyms: FGS2
Parent terms: is a FG syndrome
Evidence codes: ISO sequence orthology

Genes annotated directly (1):
- Flna (filamin A): ISO from OMIM; ISO from ClinVar PMID:10982489
